microRNA set: negative regulation of cell proliferation involved in heart valve morphogenesis (GO:0003252)
Species: Mus musculus
Database: miEAA, GO Annotations indirect mature

microRNAs (13):
- mmu-miR-106a-5p
- mmu-miR-139-5p
- mmu-miR-146a-3p
- mmu-miR-146a-5p
- mmu-miR-146b-5p
- mmu-miR-17-5p
- mmu-miR-20a-5p
- mmu-miR-34a-3p
- mmu-miR-34a-5p
- mmu-miR-34c-5p
- mmu-miR-370-3p
- mmu-miR-380-3p
- mmu-miR-93-5p
